Organism: Homo sapiens
Source: Enrichr library Rare Diseases AutoRIF ARCHS4 Predictions
Set type: genes associated with a disease
Resource: https://amp.pharm.mssm.edu/geneshot/

Genes (200):
NPM1, TARS1, FANCI, HEATR1, NCAPG2, CBS, YWHAE, MCM5, NACC1, IMPDH2, WDR5, XPO1, LOC102724560, NT5DC2, XRCC6, NOMO1, SPAG5, ATAD3A, KHSRP, PHC1, CCT3, THOP1, PARP1, SEPHS1, HNRNPL,
CNOT1, SND1, MCM4, MSH2, PES1, SMG5, SLC1A5, SLC16A1, STIP1, SALL2, TKT, LARP1, PGAM1, GPT2, CDCA5, DDB1, TNPO2, TTLL12, LMNB2, PFAS, MYBBP1A, CIT, TCF3, RAD23B, PRPF8,
ENO1, EPRS1, TOMM20, ESPL1, CCT6A, AP3D1, U2AF2, RFWD3, EIF3C, RPSA, MCM7, PHGDH, CARM1, TSR1, SEPTIN2, DAG1, CCT4, CDC6, SF3B3, PSAT1, DHX37, SAE1, GTF3C1, ICMT, SUPT16H,
PDIA6, FOXM1, RRP1B, GANAB, EIF4H, MYBL2, MLEC, SREBF2, SSRP1, HNRNPU, HNRNPAB, SNRNP200, LRRC59, CAPRIN1, NOLC1, FADS2, IPO5, NONO, PTPA, PRPF19, CHAC1, PRRC2A, CANX, NUP205, MCM2,
HUWE1, EEF2, CSE1L, PAICS, GCN1, HSP90AB1, ZC3H7B, DHX9, HYOU1, POLD1, TBC1D16, CKAP5, EIF4G1, UBA1, NCAPD2, SLC3A2, ARHGAP11A, NARS1, E2F1, KPNB1, SLC7A1, HCFC1, IPO7, PPP5C, KIFC1,
LONP1, HSPA9, SMPD4, G3BP1, IARS1, YBX1, SENP3, CCT7, NDC1, ACLY, NUP188, SMARCD1, PTBP1, AARS1, GART, FBXL19, PPP1R26, PPM1G, MCM3, VARS1, TRIM28, TUBB, SERBP1, BUB1B, XPO5,
YARS1, AHCY, MTHFD2, SHMT2, RCC2, SLC7A3, CDC25A, CTPS1, GARS1, LDHB, VCP, PDCD11, TUBA1B, EIF3B, PYCR1, XPOT, MARS1, PSMD3, AP2B1, SEC61A1, XRCC5, LLGL1, INCENP, CHD4, HDLBP,
PTPN11, LRPPRC, ABL1, SPINDOC, RCC1, CCAR2, EIF3A, HSPD1, RANGAP1, MTHFD1, INTS1, PKM, LMNB1, NOC2L, GAPDH, HNRNPC, SYNCRIP, PRMT1, HNRNPA2B1, USP5, ASNS, PRKDC, SRSF1, ILF3, TRAP1

Gene list: Neu Laxova syndrome
